# UBE3B

Organism: Homo sapiens
Source: miEAA, miRTarBase mature

microRNAs (5):
hsa-miR-106b-3p hsa-miR-15b-5p hsa-miR-324-3p hsa-miR-760 hsa-miR-93-5p
